hsf-1 (Heat shock transcription factor hsf-1)
Caenorhabditis elegans, GTRD 18.06

Method: at least one ChIP-seq meta-cluster of the factor in the promoter, -1000 to +100 bp from the transcription start site

Bound genes (1926):
C34B4.14 F46F2.9 F44E2.8 F49D11.3 21ur-6602 W01D2.8 R12E2.11 rps-10 F52E4.5 smg-1 srr-10 ndc-80 lgg-1 21ur-10495 K08E5.7 C52E4.8 mir-37 F09E10.10 21ur-1113 F44E7.4 Y69H2.19 apa-2 R08D7.8 21ur-7612 eif-3.C
C39B5.2 mcrs-1 W02H5.16 21ur-5238 DL2.2 21ur-8623 F18H3.7 H14E04.2 B0250.12 F45E1.4 nhr-23 F49D11.t1 ZK637.14 T27B1.4 C47G2.4 21ur-573 F09E5.11 npp-25 eef-1A.1 sly-1 hsr-9 mig-5 C14A11.5 cyp-31A5 F29B9.11
T16G12.8 ufd-3 T19E7.29 R13D11.3 gsr-1 ant-1.1 F38E11.9 num-1 C02B4.6 CC8.2 T01H3.8 21ur-7285 Y54G11A.2 C17H12.2 asb-2 ZC239.6 daf-41 Y17D7C.1 C34E11.20 C23G10.7 Y110A7A.23 rpc-25 C26G2.5 cav-2 Y38A10A.8
smo-1 dnj-16 21ur-5397 glam-3 21ur-1518 K03A1.4 C53H9.2 21ur-13577 21ur-9849 col-52 srh-141 F09B12.8 rpl-36A F39B2.14 evl-14 21ur-10524 larp-1 T10B11.6 Y43F8C.22 mir-77 F36H1.17 21ur-6522 hsp-17 rpb-11 F27C1.2
C46C2.12 Y62F5A.16 C10F3.15 sna-3 egg-5 21ur-9094 Y53F4B.47 F27C1.13 C33E10.7 elpc-4 skih-2 D2062.5 nhr-68 srw-77 mtr-4 hsp-4 atg-3 21ur-10754 ubq-1 21ur-2369 bop-1 xbx-4 mir-45 F22E5.13 cgp-1
snt-5 grp-1 ftt-2 atf-8 F48B9.9 21ur-7131 wrb-1 R03G8.4 Y22D7AL.10 ech-5 21ur-11893 wip-1 C39F7.5 rib-2 hsp-110 coq-3 C45B2.18 kars-1 K07C5.13 21ur-9066 mir-5549 lin-23 C50C3.16 F37A4.2 trm-1
fbxa-194 xrep-4 rsp-7 B0035.3 C26F1.3 zfp-3 21ur-7825 arrd-16 21ur-9319 21ur-1116 C04D8.4 mfsd-13.1 B0336.12 rpl-35 eif-6 mir-354 hmg-3 WBGene00021577 rpl-41.2 set-26 C01C10.2 asp-3 mdt-19 21ur-3824 clu-1
21ur-9380 unc-112 ubc-6 Y54G11A.17 21ur-12119 cct-3 spd-5 Y38F2AR.16 F54C9.17 F09B9.8 klc-1 21ur-7222 hsp-16.2 W03C9.5 Y41D4B.4 C34C12.2 21ur-5714 rps-23 drh-1 alh-9 21ur-206 cyp-31A3 mir-4929 rps-15 pinn-1
21ur-15575 C15H11.11 tps-1 21ur-15257 21ur-7993 R06C1.8 M04F3.4 21ur-15336 ntl-4 Y75B8A.49 C02B4.11 hmg-1.2 rps-14 T06D8.11 cct-6 lact-9 unc-116 F45D3.11 F44B9.11 gtbp-1 R07B1.5 C13G3.1 cox-14 tag-340 B0511.12
rpl-27A rps-5 F57A10.2 nmat-2 21ur-12373 E01G4.7 C37H5.5 serp-1.1 F02H6.4 rsp-8 F44E5.14 Y119D3B.12 C10C6.8 tin-13 T08G5.18 cpt-2 21ur-13458 dnc-3 dnj-13 pqn-20 cert-1 C45B11.9 Y17G9B.5 C31H2.13 21ur-8150
fdx-2 mir-2216 F31F7.5 col-2 T28B8.1 sti-1 cmk-1 W06H8.15 act-1 C56C10.15 linc-88 rpl-31 H21P03.7 linc-78 W06H8.10 C51E3.12 aly-2 T02E1.2 spk-1 21ur-6496 Y49F6B.2 F48E8.8 mrps-9 kin-1 ddb-1
F47B10.10 F26G1.2 rpl-29 mir-56 prel-3 ZK1290.5 ZK1128.9 scp-1 nuaf-6 ZK792.10 vha-18 K01A2.15 F52D10.12 set-18 Y38A10A.10 Y42H9AR.4 swsn-7 F44E8.44 C08F8.13 R09E10.13 cct-4 C09E7.7 ZC190.14 rps-17 Y53F4A.2
ahsa-1 21ur-8162 C43G2.25 21ur-13208 pck-2 famh-136 K02A4.3 mrps-21 F56F3.11 rab-39 C17C3.22 twf-2 eri-12 npp-12 unc-76 nath-10 T06D8.9 F57A8.9 dnj-19 drr-2 C14B9.11 21ur-1471 acs-15 T28F4.4 srx-119
C26F1.13 C08B11.13 F19B2.5 aps-3 K08F4.14 ets-6 gsa-1 cpg-1 lact-4 copa-1 C07H6.19 dus-2 kel-8 fat-6 21ur-15099 eat-16 linc-109 F44A6.5 rps-18 Y53F4B.48 cdk-7 F36A2.7 21ur-10890 ntl-11 T20B3.14
gln-3 C14B9.10 pigg-1 C24H12.4 C05D2.17 21ur-5726 ppm-2 ari-1.1 21ur-4225 F32A5.9 C05D12.8 ufbp-1 rpl-39 21ur-13200 lsy-13 21ur-8100 mnk-1 rpl-30 W06H8.5 cls-2 Y48G8AL.13 C30E1.9 21ur-14860 cnx-1 linc-92
sams-3 mir-1 scpr-1 F31D4.2 slrp-1 nsf-1 eef-1A.2 srt-46 C44B12.3 prp-19 lec-6 oga-1 mex-5 mec-2 cdc-48.1 mes-2 T04B8.1 T27B1.7 klp-11 21ur-15381 ztf-7 21ur-15048 F54E7.11 tasp-1 T10B5.13
M7.15 F56C11.5 Y41D4A.6 chd-7 akt-2 Y61A9LA.3 F32D8.13 efn-4 rps-19 Y60A3A.29 ain-1 gst-36 21ur-12756 vpr-1 ccb-1 21ur-3853 cebp-1 pfkb-1.1 sqt-1 usp-39 mir-35 21ur-10044 his-68 21ur-3232 F13H10.8
rps-26 F54E7.10 linc-15 aex-5 C02B4.5 sur-2 suco-1 ckb-4 rpl-24 ttc-7 his-37 ipgm-1 ubql-1 kat-1 nhr-101 prp-18 C18A11.13 soc-2 21ur-14167 21ur-1596 taf-11.3 mrpl-17 pas-4 21ur-9026 linc-1
C17C3.23 M03F4.13 hsp-16.41 nhr-155 memi-2 haf-3 F33H2.3 mrps-17 M117.3 lig-4 nhr-17 Y116A8C.9 calf-1 21ur-9980 C07A12.19 ceh-20 rpl-10L R07G3.8 gyg-1 rpl-3 pcm-1 lin-54 fbxb-58 F54D5.9 par-2
drh-2 adr-1 pqbp-1.2 B0491.6 emb-1 wdr-23 R186.3 mir-1018 egl-3 rab-14 Y62F5A.12 gly-12 C26B2.7 F47B3.9 F44E5.4 F09E5.18 ppfr-4 ZK353.3 21ur-7923 Y64H9A.1 atf-2 ZK1053.2 bath-42 T25C12.10 larp-5
efl-1 Y71H2AM.20 fbxa-48 C33A12.3 R166.10 21ur-9572 fib-1 Y48G8AL.17 farl-11 T10B10.10 ooc-3 azin-1 glit-1 mogs-1 R09E12.9 ubc-20 F54D5.22 21ur-400 21ur-8186 21ur-3592 unc-45 lgg-2 npp-3 21ur-5026 metl-1
H28G03.2 rpl-19 ZK897.8 F21H7.16 F57B9.1 sut-2 spe-47 scpl-3 Y44A6C.4 glp-4 rheb-1 Y82E9BR.27 rbg-3 21ur-7318 C05C8.1 nhx-3 orc-5 alh-8 F21F3.6 klp-16 C07A9.9 F54A3.6 rmd-1 Y41E3.460 F27C1.17
pmp-5 21ur-12380 21ur-1053 ZK353.12 21ur-14027 T03F7.11 ZC21.10 Y37A1B.337 mup-2 F44E2.7 F31F7.6 hmg-4 Y62F5A.14 21ur-10734 E01A2.9 fipr-17 pfd-1 eelo-2 nuo-1 21ur-13102 phip-1 eif-3.B pqn-72 upb-1 Y59E9AL.36
21ur-14536 pab-1 mir-51 21ur-14437 acs-13 srh-181 smrd-1 M01H9.3 knl-3 paqr-1 F37C4.4 rps-3 Y44A6C.1 R03H10.6 21ur-14557 lin-36 Y24D9A.10 B0393.12 F58G11.4 21ur-12785 mbf-1 D1007.20 T06D8.17 21ur-2039 21ur-14492
dpm-3 apy-1 F36H1.13 21ur-6581 21ur-14870 21ur-9399 act-2 dyf-4 emb-27 F28A12.9 ZK643.9 xnp-1 nid-1 gpd-2 nac-3 21ur-7773 21ur-11937 Y55F3AR.2 mir-241 mev-1 T08G5.3 21ur-152 nhl-2 T20D4.13 21ur-14295
cct-5 ZC412.15 Y73F8A.37 21ur-3734 W08F4.3 cab-1 F01D5.6 dbd-9 LLC1.120 iff-2 micu-3 F26E4.14 arrd-21 ZK994.7 cct-2 let-607 hsp-90 H41C03.3 cept-2 W08E3.4 memi-1 rfp-1 srh-68 zipt-13 rab-11.1
cyn-15 C34G6.13 Y39A1A.21 21ur-8481 ctf-4 gid-1 rabn-5 tag-278 ecps-1 dnj-9 alg-5 tag-243 rps-15A pcn-1 gldi-11 F09G2.14 bath-41 htz-1 ZK470.11 Y37A1B.330 gst-27 tkt-1 C47D2.4 Y38E10A.24 abtm-1
srw-102 mif-4 21ur-964 21ur-1734 K06H7.7 21ur-2771 tig-2 ppk-3 Y92H12BR.3 Y44A6C.3 C02B4.9 C06A1.9 mir-239.2 cyn-7 ZC513.15 sec-61.B top-2 C01B10.11 F52H2.15 F35C5.1 bus-2 mrpl-12 rpn-9 algn-6 W01G7.4
C01A2.4 snpc-3.4 F54D5.18 sir-2.2 R05F9.14 ceh-38 reps-1 catp-6 asp-1 21ur-12313 fkb-7 tos-1 Y75B12B.16 gpcp-1 Y57E12AL.1 T24B8.22 plp-2 tmem-107 unc-23 rpl-32 mai-1 anr-57 F18H3.4 21ur-1132 C33B4.4
sqd-1 Y38E10A.22 T21G5.2 fkb-1 epg-7 21ur-13727 cct-7 sym-4 R04A9.t1 rpl-18A F36A2.9 col-103 Y94H6A.10 ola-1 21ur-2264 F02E9.5 21ur-8889 K04G7.1 let-99 F09G2.2 rab-7 C36B1.16 icd-2 C17G1.9 21ur-8766
F38E9.8 ins-27 ints-11 M03C11.3 F52D10.7 hsb-1 Y75B8A.23 riok-1 F09A5.11 21ur-6692 lea-1 bus-19 21ur-10927 F28F8.7 ubh-4 drag-1 21ur-13949 ubc-7 vps-32.1 B0403.7 immp-1 wapl-1 pck-1 mog-4 ekl-5
R106.8 atf-7 pes-5 C34C12.8 mir-4925 lin-7 rpl-5 21ur-6948 Y71A12B.30 sdz-35 hpo-12 dnpp-1 maa-1 21ur-806 21ur-2459 bra-1 21ur-1357 nduc-2 Y17D7C.8 Y38H6C.4 nse-4 C18D11.3 mlc-5 eef-2 21ur-9472
T07D4.2 linc-27 M01B12.4 pgm-1 WBGene00016041 mtx-1 F44E8.43 K08F8.8 C03C10.12 cnt-1 mir-36 F57G12.13 thoc-7 tag-343 K01G5.10 F53B3.6 C14B1.7 rpl-37A cpsf-1 nep-26 ZK909.3 K09E9.8 21ur-887 F36D4.5 21ur-13205
F14D2.14 jun-1 F07A11.9 crh-1 Y43B11AR.7 bcl-7 rnh-1.3 ncr-1 21ur-13081 K08F8.10 Y50D4B.4 M117.12 prp-8 21ur-5175 otub-2 snr-2 mdt-22 F42A10.5 ndk-1 smu-1 mir-55 uba-1 C16C10.13 ugt-12 cox-5B
mask-1 C09H10.13 nos-3 cyc-2.1 sbt-1 Y65B4BL.8 mtcu-2 F35F10.1 F33C8.7 F43D9.8 plin-1 mir-38 cpar-1 sls-2.4 arf-1 C03B1.13 21ur-963 VB0365.2 osgn-1 cbp-1 mdt-8 wts-1 set-9 ego-2 erfa-1
drp-1 tim-1 frg-1 21ur-12032 21ur-2095 21ur-4199 snb-1 T07E3.4 rmd-2 C56C10.14 21ur-7810 T04C12.29 clp-10 F44E7.17 mccc-1 oac-14 sld-2 nhr-84 T26E3.13 test-1 T12B3.8 D2023.8 21ur-14983 T04C12.24 F08G2.13
21ur-15062 gst-43 T23F6.3 ZK1005.2 T19A5.10 C43G2.t1 rrf-3 F56C9.10 gpa-1 rab-5 21ur-15347 nhr-47 F53C11.5 21ur-3971 C47G2.6 bli-6 M70.1 dog-1 akap-17A tram-1 nadk-2 Y71G12B.31 21ur-6432 C24F3.2 F33H2.2
T22E5.10 drap-1 Y32F6A.5 ZK370.10 K03H1.19 T23B12.6 C05D2.16 col-48 F26F4.14 21ur-10939 21ur-3690 C37H5.15 str-159 M01H9.2 lap-2 21ur-13129 dcn-1 F07F6.8 tts-1 rpsa-1 his-72 dnj-10 math-2 ZK970.11 F18C5.14
R02F2.1 C11E4.14 21ur-4612 ZK822.10 21ur-1087 mlt-9 noah-1 asg-2 W08E12.7 ntl-2.1 arrd-19 K08F11.6 rps-27A rab-1 hrpa-1 C06E7.2 T25D1.3 misc-1 F54C9.14 unc-32 C31H2.6 Y41E3.459 Y37E3.22 vbh-1 aka-1
R10E8.3 par-5 imp-2 Y53F4B.44 Y62F5A.15 rbg-1 21ur-2138 rab-18 cnc-10 T24B8.7 21ur-5 timm-23 21ur-14724 ZK897.4 F44E7.9 lbp-9 F40F11.5 nlp-24 rps-4 Y116A8C.199 21ur-14806 W04B5.5 ubc-25 21ur-8256 T10B5.4
T08B6.2 T06E8.6 abcf-3 Y48A6B.3 eif-3.J clsp-1 Y37A1B.331 cdh-12 C49F5.11 F16A11.13 bcat-1 mex-1 F19D8.9 lias-1 let-70 Y38A10A.7 F02D10.12 21ur-5152 C08F8.3 cin-4 F16A11.5 col-144 21ur-173 E01G4.3 Y39B6A.37
T20F10.2 dip-2 toc-1 grl-10 21ur-4737 natc-1 srh-170 scpl-1 nbet-1 tbb-1 sec-61.G F54C9.16 Y54B9A.1 simr-1 tsp-21 rbm-26 rep-1 C29E6.12 rpn-3 21ur-2895 K11H12.8 sqv-3 21ur-7209 calu-1 21ur-8662
rrf-2 msp-55 grsp-1 atad-3 vha-12 ppm-1.A nyn-2 zmp-2 ekl-4 F46H5.9 F58F12.5 B0041.5 T23F11.10 pak-2 M28.13 hsp-60 enu-3.1 lec-1 zyg-8 21ur-10547 ndab-2 C17H12.31 rpl-21 21ur-8833 21ur-2635
21ur-12161 tsr-2 C43G2.26 pals-13 rsr-1 tba-2 rpl-10a 21ur-16 21ur-9015 rpt-6 ZK484.11 hip-1 cka-2 Y38H6C.8 pafo-1 lin-35 col-88 T01C3.3 21ur-4466 btbd-10 Y55F3BR.18 trap-3 Y41D4A.4 pfd-5 mdf-2
F38E11.10 F40F9.14 F17H10.1 C17G1.14 catp-7 hxk-3 21ur-4224 atp-3 B0222.5 phb-1 dnc-2 T26E3.4 21ur-3036 pigm-1 Y74C9A.6 F19B10.14 srw-10 F32A5.4 Y69H2.26 21ur-5342 dkc-1 nipi-3 glr-6 rde-4 T25C12.6
ifet-1 oig-1 cyn-3 mel-46 ZK829.13 21ur-5629 B0432.10 aldo-2 K12H4.5 C02F5.15 mir-54 rte-5 Y53F4B.7 K02F2.11 nhr-61 try-3 21ur-1041 mir-47 Y87G2A.16 mafr-1 wht-3 R13D11.10 dim-1 gst-1 mpz-5
pcaf-1 ZK632.16 pdi-2 K11D5.2 H06I04.9 F17E5.2 alh-3 frm-2 mai-2 T08G3.4 mig-38 K07C5.3 nhr-105 hsp-6 gsy-1 M04B2.10 egl-30 lrp-1 kin-35 R13A5.16 lpd-7 alfa-1 K01G5.11 polh-1 Y82E9BR.30
21ur-1645 K07E3.1 E02C12.12 T04C12.27 K02A4.11 jmjd-1.2 acs-1 C36B7.6 C02F4.11 mir-4923.2 unc-31 hcp-3 cox-6B F58G1.11 21ur-778 T06G6.15 F37C4.5 21ur-8297 glh-1 F58D5.5 cdd-1 cutl-5 sls-2.1 21ur-4513 F54C9.12
daf-7 anmt-3 jmjd-4 mir-5595 rog-1 21ur-7967 praf-3 set-16 linc-136 21ur-15210 abcf-2 prp-40 C23H4.10 mir-2 his-67 F26D10.23 sls-2.2 rme-1 F42D1.8 Y37E3.27 rec-8 T26G10.1 srh-182 21ur-5237 M04F3.2
pgl-3 Y105C5A.1268 ssp-28 21ur-11765 pek-1 mtm-9 C01G10.7 atp-1 ran-1 21ur-3741 rpa-2 hrpu-1 attf-2 ngat-1 idpc-1 R12E2.13 col-71 linc-60 21ur-11680 ZK112.4 21ur-2361 F17C11.15 T13F3.10 nol-58 C17H11.7
mir-53 W04B5.3 atgp-1 C42C1.12 nxf-1 hsp-3 nhr-143 prel-1 Y39G10AR.11 C47E8.4 21ur-692 manf-1 klp-7 rpl-8 paa-1 F48E3.11 F44A6.4 F22E12.10 nkcc-1 dcp-66 srz-33 ints-4 ify-1 cdc-48.2 ins-39
K02F6.4 21ur-15302 kbp-4 C39F7.7 T20B12.3 21ur-14438 lin-28 K07D4.2 dnj-22 21ur-6715 his-6 C26B9.3 hsp-43 C09G1.4 Y39E4B.6 W01A8.2 F46G11.2 cct-8 sptl-2 atx-2 F28D1.13 K08B12.6 Y39B6A.3 Y92H12BR.2 sgt-1
D1007.22 rpl-36 lst-4 B0379.9 rpl-38 B0250.19 ost-1 Y62E10A.13 C49G7.14 21ur-11799 pbrm-1 vps-60 hlh-11 exos-9 Y71G12B.13 casy-1 R12E2.18 21ur-4119 mtm-10 rpb-3 K11H12.12 gst-20 21ur-14357 21ur-11631 nap-1
gclm-1 21ur-11559 Y97E10B.12 fbxa-47 egli-1 Y39G8B.2 21ur-7143 Y72A10A.1 21ur-7935 chmp-7 C26F1.14 rpl-15 nhr-43 mmcm-1 unc-49 mrck-1 C06A5.3 srsx-7 srh-104 tub-2 21ur-3045 fust-1 vha-1 F56B3.11 bmy-1
sec-31 21ur-9449 chp-1 C08E8.12 K03A1.8 K08C9.2 vig-1 eef-1G K08F11.7 C03C10.11 snr-1 Y24D9A.9 linc-8 21ur-11572 snu-13 frm-7 C14F11.11 cbpl-1 spr-2 npp-14 WBGene00021803 nlp-15 hrpf-2 21ur-9069 VF15C11L.1
B0207.6 npp-6 nduv-3 mir-39 M117.11 R186.8 hrde-1 F07H5.5 C01G10.9 sec-16A.2 21ur-14414 C34D4.4 Y56A3A.31 21ur-3995 Y79H2A.13 21ur-8899 Y37E3.21 ZK1128.7 F56F3.10 T04C12.18 21ur-12086 F44E2.9 Y17G7B.18 lrk-1 mir-239.1
R06C1.4 F38B7.2 lin-46 T21C12.11 pfd-3 H20J04.6 ZC404.17 Y53F4B.51 21ur-3359 ZK1240.1 sec-61.A 21ur-3417 mxl-2 cox-5A rps-28 21ur-3341 C50C3.17 C24F3.7 21ur-13379 T23H2.3 Y38E10A.t1 ipla-6 srx-93 21ur-9769 F22B7.1
mir-4934 C03A3.2 ilys-5 pqn-89 cids-2 F08G2.5 zig-7 apb-1 F53G12.12 lron-11 ddx-17 Y39A1A.22 W05E10.2 vps-25 par-6 B0250.4 rps-3A C54G4.7 F40F11.3 fars-2 K08A2.13 T10B10.12 vamp-8 nhr-142 gyf-1
clic-1 rad-54.L2 F09E10.14 ahcy-1 F13B9.9 W06B11.7 Y25C1A.8 somi-1 mog-1 WBGene00195249 21ur-2786 21ur-13770 DL2.1 ubc-9 eel-1 cnk-1 mett-10 rpl-9 taf-4 kel-3 21ur-11442 osm-8 pyr-1 R10E11.10 rfc-4
21ur-5007 W04D2.13 afmd-2 F53A3.7 Y50D4A.4 R155.7 T21B4.20 snx-13 F37A4.1 F20D1.3 elof-1 Y32G9A.13 F10C2.5 C01G10.10 Y53C12B.1 mrpl-49 T19E7.25 21ur-5823 R04F11.2 rpl-17 gly-8 cgh-1 F53G12.16 ceh-100 usp-3
cebp-2 CD4.11 gfat-1 D2096.7 aip-1 K02A11.9 fzr-1 F22E5.6 Y37E11AL.12 C24G6.12 pdtf-1 ska-3 clhm-1 mef-2 mrpl-45 supr-1 21ur-8599 ZC262.7 ZC506.1 C50C3.5 spat-2 Y82E9BR.3 C16D9.11 F31E8.8 F56A11.11
rpl-11.2 rps-20 bag-1 rps-24 R11F4.1 ZK1290.22 F28B1.2 Y71F9AL.19 21ur-1096 npp-27 F59A7.8 cdr-4 21ur-3972 C30C11.14 B0457.2 txdc-9 rps-8 R04F11.5 F46B6.15 linc-91 smn-1 Y17D7C.7 C26G2.11 cyb-1 dct-10
pid-3 R09A8.6 F38B7.3 maph-1.1 F56A12.8 fkb-2 Y57G11C.1136 abhd-5.2 H40L08.2 F25F2.1 unc-108 nuaf-7 cmtr-1 T19E7.26 ptr-2 C03A3.4 C16B8.3 F01G4.4 gtnt-22 rbd-1 spig-18 21ur-13612 acl-1 Y55F3AM.9 21ur-15028
hpo-2 21ur-13751 W03F9.1 21ur-11734 btf-1 hat-1 21ur-4583 F56C11.7 21ur-8998 fkb-6 B0222.14 glb-33 21ur-9766 21ur-13616 rpl-35A C34G6.11 mip-2 pms-2 Y53F4B.24 teg-1 F02D10.11 C08D8.6 21ur-6081 pos-1 F38A5.2
C53H9.3 cdc-37 Y71F9AL.9 F48B9.11 T10B10.11 puf-3 21ur-10240 K11H12.13 unc-85 rig-6 21ur-12668 W01D2.3 dhs-9 pph-5 fem-1 21ur-11124 C09H10.11 dnj-12 F26E4.16 T27E9.2 W06H8.9 str-30 rpl-28 znf-782 iscu-1
madf-9 E02D9.1 21ur-5017 col-42 skn-1 perm-1 dli-1 sac-2 dnj-11 ZK897.9 gpap-1 F09B9.6 pak-1 mbk-2 enpl-1 Y105C5A.1272 21ur-10291 mtm-3 pfd-4 srx-30 21ur-12998 R08E3.7 D2005.4 sls-2.8 snr-4
K03H1.11 C23H4.11 C15H9.13 eif-4A3 icd-1 C37A2.8 dhs-2 rpl-23 gad-1 anr-3 rplp-2.1 Y48G8AL.18 H06I04.8 mir-5593.2 ubq-2 C45B11.8 wve-1 bath-36 arx-3 T06G6.13 F35G2.12 F22E12.9 cel-1 gst-7 asm-1
timm-17B.1 imb-1 21ur-14023 R06C1.10 ccar-1 lrg-1 ints-2 21ur-2555 Y37A1B.332 C53C11.4 Y39B6A.43 W06H8.13 air-2 aco-1 csr-1 zip-4 akir-1 npr-23 vha-13 T06G6.6 Y18D10A.11 Y43F8C.3 dnsn-1 21ur-2780 F25D1.11
K08E5.10 mrps-10 21ur-10311 21ur-6055 C34B7.1 dnj-14 R07B1.18 F21C10.10 F53C11.4 syf-2 21ur-7760 D2096.14 ZC513.7 lpr-3 21ur-1236 H40L08.6 kin-20 K07A1.14 sri-5 set-21 21ur-10334 F33C8.9 T08D2.9 coh-3 21ur-15464
ddp-1 alx-1 21ur-10433 mir-788 glrx-10 T19H12.2 W03C9.1 F22B3.16 acbp-3 rpb-12 F01F1.14 mdt-6 21ur-769 fau-1 21ur-10079 lpd-2 R107.5 haps-1 rpn-2 chk-1 Y70G10A.3 pas-6 cdk-5 21ur-14076 cct-1
spon-1 21ur-1261 uroc-1 C17H12.34 eif-3.G C09E9.1 21ur-14265 vha-8 T10B5.3 atfs-1 tin-9.2 ZK353.10 21ur-3962 rpn-6.1 B0250.15 gln-5 mrpl-47 marc-2 F48A11.4 tmed-10 AH9.7 bmk-1 R02E4.3 Y41E3.1 Y42H9B.10
C16B8.t1 nspc-17 dmsr-6 rps-12 21ur-12499 C34H3.6 spas-1 Y57E12AL.6 arf-6 21ur-2216 21ur-11846 21ur-10510 C34D1.4 Y43F8B.2 T27A8.8 prx-1 Y49F6C.6 nurf-1 Y69A2AR.38 T24H10.11 F28C6.5 C24G6.10 gbas-1 fkh-7 W09B6.4
sms-2 mir-70 DY3.8 VF15C11L.2 his-39 pbs-2 F56D1.11 exos-4.1 T10B10.4 21ur-2834 F54D12.16 21ur-12279 Y32B12B.2 21ur-6924 21ur-12301 hsp-16.21 C17G10.14 clpp-1 F41H8.2 F01G4.6 T20F7.1 Y53G8AM.8 Y75B8A.62 puf-9 pqn-59
C33D9.3 F09E5.9 dpy-11 ZK994.t2 ZK546.2 crt-1 R02D3.8 dld-1 tent-5 har-1 chs-1 rpl-22 21ur-3978 col-38 hsp-70 swp-1 F11E6.19 epg-8 21ur-842 C09H10.5 gopc-1 rpl-7A vps-51 21ur-10800 tln-1
mut-15 F13H10.11 cpn-4 21ur-11384 dnj-28 pdi-3 21ur-944 ubxn-3 C08F8.9 gsox-1 inx-12 ctns-1 T24B8.12 atg-4.1 F49D11.13 ZK370.11 nrde-2 nobh-1 21ur-13468 21ur-9674 mir-4932 mak-2 fbxa-90 lntl-1 R09H10.7
21ur-10597 syx-3 B0365.8 K01A2.5 K10D2.5 F45D3.12 agef-1 F56F11.2 mcm-10 epg-6 fbxb-117 K08F4.3 rps-6 21ur-720 C17H12.32 F21D5.7 hsp-1 rpl-23A.2 W05H7.1 mir-52 F40F9.15 imb-3 H05C05.3 malt-1 M18.6
lin-66 daf-10 W06H8.6 nra-1 K05C4.7 fil-1 21ur-6313 C08D8.3 B0228.t1 F44E5.5 21ur-9765 sar-1 21ur-5538 21ur-15304 C23H5.8 K09C4.10 eif-3.I set-4 cbd-1 C07H6.2 nst-1 mlk-1 rpl-12 Y47H9C.14 21ur-9860
rpl-7
